GO term: T-helper 1 cell activation
Species: Canis lupus familiaris
Database: Gene Ontology annotations
Description: The change in morphology and behavior of a T-helper 1 cell resulting from exposure to a mitogen, cytokine, chemokine, cellular ligand, or an antigen for which it is specific.
Identifier: GO:0035711
Synonyms: Th1 cell activation
Parent terms: is a CD4-positive, alpha-beta T cell activation
Aspect: biological process
Evidence codes: IEA electronic annotation

Genes annotated directly (2):
- AP3B1 (adaptor related protein complex 3 subunit beta 1): involved in, IEA
- HMGB1 (high mobility group box 1): involved in, IEA
